Organism: Homo sapiens
Source: Harmonizome dataset Pathway Commons Protein-Protein Interactions
Set type: interacting protein
Association: protein-protein associations from low-throughput or high-throughput protein-protein interaction data
Measurement: association by data aggregation

Genes (247):
ACTC1, ACTG1, ADAM17, ADIPOR1, ADNP, AFAP1, AK1, AKAP8, ANXA2, APP, AR, ATF3, ATP2A2, ATP5F1B, ATP5MF, ATXN1, ATXN10, BCAR1, BCAR3, BMPR2, BRCA1, BTG3, CALM1, CAMK2D, CAPN1,
CAPZA2, CARD8, CAV1, CAVIN1, CAVIN3, CBFB, CBL, CBLB, CDCP1, CDK1, CDYL, CHCHD3, CKAP4, CKM, CNOT1, CNOT10, CNOT11, CNOT12, CNOT2, CNOT3, CNOT6, CNOT6L, CNOT7, CNOT8, CNOT9,
CREB1, CREBBP, CSE1L, CSK, CTNNA1, CTNNB1, CTNND1, CTPS1, CYC1, DCTN3, DDX17, DNAJA1, DNAJA2, DNAJA3, DNAJB11, DNAJB12, DPF2, DUSP10, E2F1, E2F2, E2F3, E2F4, ECSIT, EEF1A1, EEF1G,
EFNB1, EGFR, EIF2B3, EIF6, EP300, EP400, EPHA2, EPHB4, ERBB2, ERBIN, ERC1, ERP44, ESR1, ETV3, FASTKD4, FHL1, FHL3, FHL5, FLNA, FN1, FOSL1, FOXO1, FOXP1, GANAB, GNG12,
GRB2, H1-4, H2BC7, HAND1, HCK, HEXIM1, HIPK2, HNRNPF, HNRNPH1, HNRNPK, HSP90AB1, HSPA1B, HSPA5, HSPA8, HSPA9, HSPB1, HSPD1, ID3, IGF2BP3, IGFBP5, IKZF4, ITGA2, ITGA3, ITGA7, ITGB1,
ITGB2, ITGB5, ITGB6, KIAA1217, KPNB1, KRT1, KRT14, KRT17, KRT5, KRT6A, LGALS1, LMNA, LRRC59, MAPK1, MAX, MCM7, MRPL53, MYC, MZT2B, NABP2, NDUFAF3, NDUFS2, NONO, NUP93, OBI1,
OPA1, P3H1, PDLIM7, PEX19, PFKM, PHB2, PHLDB2, PKP2, PRPF6, PSEN2, PSMD2, PTCH1, PTK2, PTK2B, PUF60, PXN, QPCTL, RARS1, RAVER1, RBMS2, RBPJ, RCN1, REV1, RFC4, RFX3,
RIF1, RNF111, RNF130, RPL13, RPS27L, RUNX1, RUNX2, S100A11, SAP30BP, SDF2L1, SERPINH1, SFN, SFPQ, SH3BP4, SHC1, SIRT1, SLC25A3, SLC25A5, SLC34A1, SLC3A2, SMAD2, SMAD3, SMAD4, SMC4, SMTN,
SMURF2, SPHK1, SPHK2, SRF, SRP9, SSBP1, SSR1, STAT3, SUMO2, TCF12, TF, TFAM, TKT, TNFRSF11A, TNK2, TOB2, TP53, TRAF6, TRIM21, TRIM29, TRIM63, TSN, TTN, TUBA1A, TUBA4A,
TUBB, TXN, UBA52, UBB, UBC, UBD, WT1, XPOT, YBX1, YES1, YWHAE, YWHAQ, YWHAZ, ZBTB16, ZBTB25, ZFYVE9, ZNF212, ZNF3, ZNF331, ZNF408, ZNF626, ZNF638

Gene list: FHL2
four and a half LIM domains 2. This gene encodes a member of the four-and-a-half-LIM-only protein family. Family members contain two highly conserved, tandemly arranged, zinc finger domains with four highly conserved cysteines binding a zinc atom in each zinc finger. This protein is thought to have a role in the assembly of extracellular membranes. Also, this gene is down-regulated during transformation of normal myoblasts to rhabdomyosarcoma cells and the encoded protein may function as a link between presenilin-2 and an intracellular signaling pathway. Multiple alternatively spliced variants, encoding the same protein, have been identified. [provided by RefSeq, Aug 2011] (NCBI Entrez Gene Database, 2274)
Link: http://www.ncbi.nlm.nih.gov/gene/2274
